Compounds and their targets, Probes & Drugs
Organism: Homo sapiens
Each line gives the genes, then the name.

HTR6 (cellular pActivity 5.4) -> PD181626
HTR6 (cellular pActivity 5.42) -> PD233236
HTR6 (cellular pActivity 5.49); HRH1 (cellular pActivity 6.62) -> PD230178
HTR6 (cellular pActivity 5.55) -> N-(3-aminophenyl)benzenesulfonamide
HTR6 (cellular pActivity 5.57); ADRB1 (biochemical pActivity 7.17; cellular pActivity 7.17) -> CHEMBL200234
HTR6 (cellular pActivity 5.6) -> PD181569
HTR6 (cellular pActivity 5.6) -> PD226148
HTR6 (cellular pActivity 5.63); HRH1 (cellular pActivity 7.5) -> PD230879
HTR6 (cellular pActivity 5.64); HRH1 (cellular pActivity 7.51) -> PD226305
HTR6 (cellular pActivity 5.7) -> PD233730
HTR6 (cellular pActivity 5.72) -> PD233997
HTR6 (cellular pActivity 5.74) -> PD230097
HTR6 (cellular pActivity 5.76) -> PD228351
HTR6 (cellular pActivity 5.79) -> PD229464
HTR6 (cellular pActivity 5.8) -> Diphenyl sulfone
HTR6 (cellular pActivity 5.83) -> PD233152
HTR6 (cellular pActivity 5.84) -> PD231151
HTR6 (cellular pActivity 5.86) -> PD228453
HTR6 (cellular pActivity 5.86) -> PD228903
HTR6 (cellular pActivity 5.87) -> PD228147
HTR6 (cellular pActivity 5.91) -> PD233692
HTR6 (cellular pActivity 5.92) -> PD228341
HTR6 (cellular pActivity 5.92) -> PD232799
HTR6 (cellular pActivity 5.94) -> PD228980
HTR6 (cellular pActivity 5.94) -> PD230568
HTR6 (cellular pActivity 5.94) -> PD233671
HTR6 (cellular pActivity 5.95) -> PD232771
HTR6 (cellular pActivity 5.96) -> PD227057
HTR6 (cellular pActivity 5.96) -> PD232957
HTR6 (cellular pActivity 5.97) -> PD230613
HTR6 (cellular pActivity 5.97) -> PD233591
HTR6 (cellular pActivity 5.98); HRH1 (cellular pActivity 6.98) -> PD233621
HTR6 (cellular pActivity 6.0) -> PD229309
HTR6 (cellular pActivity 6.0) -> PD231757
HTR6 (cellular pActivity 6.01) -> PD181733
HTR6 (cellular pActivity 6.01); HRH1 (cellular pActivity 7.52) -> PD229298
HTR6 (cellular pActivity 6.03) -> PD233357
HTR6 (cellular pActivity 6.04) -> PD232614
HTR6 (cellular pActivity 6.04) -> PD233115
HTR6 (cellular pActivity 6.05) -> PD230087
